Obesity
Homo sapiens, miEAA, HMDD precursor

microRNAs (65):
- hsa-let-7b
- hsa-let-7d
- hsa-let-7f-5p
- hsa-let-7g
- hsa-mir-107
- hsa-mir-10b
- hsa-mir-122
- hsa-mir-125a
- hsa-mir-126
- hsa-mir-127
- hsa-mir-130a
- hsa-mir-130b
- hsa-mir-132
- hsa-mir-143
- hsa-mir-145
- hsa-mir-146a
- hsa-mir-146b
- hsa-mir-148a
- hsa-mir-150
- hsa-mir-155
- hsa-mir-17
- hsa-mir-18a
- hsa-mir-1908
- hsa-mir-193b
- hsa-mir-200a
- hsa-mir-200b
- hsa-mir-204
- hsa-mir-21
- hsa-mir-210
- hsa-mir-221
- hsa-mir-222
- hsa-mir-223
- hsa-mir-26b
- hsa-mir-27a
- hsa-mir-27b
- hsa-mir-29c
- hsa-mir-30a
- hsa-mir-30e
- hsa-mir-324
- hsa-mir-335
- hsa-mir-33a
- hsa-mir-340
- hsa-mir-342
- hsa-mir-34a
- hsa-mir-361
- hsa-mir-3613
- hsa-mir-370
- hsa-mir-375
- hsa-mir-378a
- hsa-mir-423
- hsa-mir-425
- hsa-mir-483
- hsa-mir-484
- hsa-mir-486-1
- hsa-mir-499a
- hsa-mir-523
- hsa-mir-532
- hsa-mir-574
- hsa-mir-575
- hsa-mir-579
- hsa-mir-618
- hsa-mir-634
- hsa-mir-652
- hsa-mir-659
- hsa-mir-99b
